# EPTINEZUMAB

Organism: Homo sapiens
Source: DGIdb

Targets (4):
- CALCB (calcitonin related polypeptide beta): inhibitor; ChEMBL
- MICU1 (mitochondrial calcium uptake 1): TTD
- S100A12 (S100 calcium binding protein A12): TTD
- CALCA (calcitonin related polypeptide alpha): inhibitor; ChEMBL
